Organism: Danio rerio
Source: ZFIN single-gene phenotypes, by affected structure or process
Aspect: biological process

Genes whose perturbation gives this phenotype (3):
- imo: (increased duration) imo<t30312/t30312> ZDB-PUB-110602-17; (non-progressive) imo<t30312/t30312> ZDB-PUB-110602-17
- sycp1 (synaptonemal complex protein 1): (non-progressive) sycp1<t32228/t32228> ZDB-PUB-110602-17; (increased duration) sycp1<t32228/t32228> ZDB-PUB-110602-17
- sycp2 (synaptonemal complex protein 2): (increased duration) sycp2<t31556/t31556> ZDB-PUB-110602-17

Phenotype: meiotic prophase I
The cell cycle phase which is the first stage of meiosis I and during which chromosomes condense and the two daughter centrioles and their asters migrate toward the poles of the cell.
Identifier: GO:0007128
Parent terms: is a prophase; is a meiosis I cell cycle phase
Child terms with annotated genes: leptotene (3); zygotene (2)
